HCC827-lung
Homo sapiens, Enrichr library Achilles fitness

Set type: genes whose shRNA knockdown changes the fitness of a cancer cell line more than in other lines
Resource: http://www.broadinstitute.org/achilles

Fitness increased (98):
- ABCB9 (ATP binding cassette subfamily B member 9)
- ADGRE3 (adhesion G protein-coupled receptor E3)
- ADORA1 (adenosine A1 receptor)
- ADPRM (ADP-ribose/CDP-alcohol diphosphatase, manganese dependent)
- AFF1 (ALF transcription elongation factor 1)
- AGBL3 (AGBL carboxypeptidase 3)
- ANGPT2 (angiopoietin 2)
- APBB1 (amyloid beta precursor protein binding family B member 1)
- ARHGAP15 (Rho GTPase activating protein 15)
- ARL1 (ARF like GTPase 1)
- ARNT (aryl hydrocarbon receptor nuclear translocator)
- ARPIN-AP3S2 (ARPIN-AP3S2 readthrough)
- BAAT (bile acid-CoA:amino acid N-acyltransferase)
- BBS1 (Bardet-Biedl syndrome 1)
- BRD8 (bromodomain containing 8)
- BRWD1 (bromodomain and WD repeat domain containing 1)
- CALML3 (calmodulin like 3)
- CAMK1G (calcium/calmodulin dependent protein kinase IG)
- CASP8 (caspase 8)
- CCR7 (C-C motif chemokine receptor 7)
- CCT6A (chaperonin containing TCP1 subunit 6A)
- CHRNB2 (cholinergic receptor nicotinic beta 2 subunit)
- CLASP1 (cytoplasmic linker associated protein 1)
- CLCA4 (chloride channel accessory 4)
- CLSTN2 (calsyntenin 2)
- CLTA (clathrin light chain A)
- CNTRL (centriolin)
- COG2 (component of oligomeric golgi complex 2)
- COX7C (cytochrome c oxidase subunit 7C)
- DNAJC10 (DnaJ heat shock protein family (Hsp40) member C10)
- DPYD (dihydropyrimidine dehydrogenase)
- DRG2 (developmentally regulated GTP binding protein 2)
- DRP2 (dystrophin related protein 2)
- EGFL6 (EGF like domain multiple 6)
- EMC1 (ER membrane protein complex subunit 1)
- FASN (fatty acid synthase)
- FBXW2 (F-box and WD repeat domain containing 2)
- FGFR3 (fibroblast growth factor receptor 3)
- FIP1L1 (factor interacting with PAPOLA and CPSF1)
- FZD8 (frizzled class receptor 8)
- HNF4G (hepatocyte nuclear factor 4 gamma)
- HNRNPH3 (heterogeneous nuclear ribonucleoprotein H3)
- HPGDS (hematopoietic prostaglandin D synthase)
- IKBKB (inhibitor of nuclear factor kappa B kinase subunit beta)
- IRF8 (interferon regulatory factor 8)
- ITPR3 (inositol 1,4,5-trisphosphate receptor type 3)
- KDM2A (lysine demethylase 2A)
- KIF5A (kinesin family member 5A)
- KRT6A (keratin 6A)
- LHX5 (LIM homeobox 5)
- LRP3 (LDL receptor related protein 3)
- MAPK1 (mitogen-activated protein kinase 1)
- MAPKAPK2 (MAPK activated protein kinase 2)
- MCHR1 (melanin concentrating hormone receptor 1)
- MDM4 (MDM4 regulator of p53)
- METTL14 (methyltransferase 14, N6-adenosine-methyltransferase non-catalytic subunit)
- MLC1 (modulator of VRAC current 1)
- MRGPRF (MAS related GPR family member F)
- MXI1 (MAX interactor 1, dimerization protein)
- NCLN (nicalin)
- NCOA2 (nuclear receptor coactivator 2)
- NLGN4X (neuroligin 4 X-linked)
- NPRL2 (NPR2 like, GATOR1 complex subunit)
- OCRL (OCRL inositol polyphosphate-5-phosphatase)
- PAFAH1B1 (platelet activating factor acetylhydrolase 1b regulatory subunit 1)
- PDCD1 (programmed cell death 1)
- POM121C (POM121 transmembrane nucleoporin C)
- PPP4R1 (protein phosphatase 4 regulatory subunit 1)
- PSIP1 (PC4 and SRSF1 interacting protein 1)
- PTGFR (prostaglandin F receptor)
- PTRH2 (peptidyl-tRNA hydrolase 2)
- RAB23 (RAB23, member RAS oncogene family)
- RANBP2 (RAN binding protein 2)
- RAP2C (RAP2C, member of RAS oncogene family)
- RASSF2 (Ras association domain family member 2)
- RB1CC1 (RB1 inducible coiled-coil 1)
- RGS17 (regulator of G protein signaling 17)
- SATL1 (spermidine/spermine N1-acetyl transferase like 1)
- SEM1 (SEM1 26S proteasome subunit)
- SKA2 (spindle and kinetochore associated complex subunit 2)
- SMC1A (structural maintenance of chromosomes 1A)
- SNTB1 (syntrophin beta 1)
- SP3 (Sp3 transcription factor)
- SPINK2 (serine peptidase inhibitor Kazal type 2)
- STARD8 (StAR related lipid transfer domain containing 8)
- STX6 (syntaxin 6)
- TCF7 (transcription factor 7)
- TSC22D2 (TSC22 domain family member 2)
- TUBB (tubulin beta class I)
- UBE2D3 (ubiquitin conjugating enzyme E2 D3)
- UBR5 (ubiquitin protein ligase E3 component n-recognin 5)
- UTP4 (UTP4 small subunit processome component)
- WBP11 (WW domain binding protein 11)
- YME1L1 (YME1 like 1 ATPase)
- ZNF100 (zinc finger protein 100)
- ZNF208 (zinc finger protein 208)
- ZNF560 (zinc finger protein 560)
- ZNF766 (zinc finger protein 766)

Fitness decreased (104):
- ZNF124 (zinc finger protein 124)
- GPR19 (G protein-coupled receptor 19)
- KCNE4 (potassium voltage-gated channel subfamily E regulatory subunit 4)
- LSM2 (LSM2 homolog, U6 small nuclear RNA and mRNA degradation associated)
- RASGEF1C (RasGEF domain family member 1C)
- YWHAQ (tyrosine 3-monooxygenase/tryptophan 5-monooxygenase activation protein theta)
- POU4F3 (POU class 4 homeobox 3)
- PDHA2 (pyruvate dehydrogenase E1 subunit alpha 2)
- GPR143 (G protein-coupled receptor 143)
- GRHL2 (grainyhead like transcription factor 2)
- PQBP1 (polyglutamine binding protein 1)
- BHLHE22 (basic helix-loop-helix family member e22)
- KAT2B (lysine acetyltransferase 2B)
- AQP3 (aquaporin 3 (Gill blood group))
- LGR6 (leucine rich repeat containing G protein-coupled receptor 6)
- NONO (non-POU domain containing octamer binding)
- WWTR1 (WW domain containing transcription regulator 1)
- ABCB5 (ATP binding cassette subfamily B member 5)
- PDLIM5 (PDZ and LIM domain 5)
- ANXA1 (annexin A1)
- SERTAD3 (SERTA domain containing 3)
- ADSL (adenylosuccinate lyase)
- OGFOD2 (2-oxoglutarate and iron dependent oxygenase domain containing 2)
- PMS2 (PMS1 homolog 2, mismatch repair system component)
- POMC (proopiomelanocortin)
- CYP2W1 (cytochrome P450 family 2 subfamily W member 1)
- TGIF1 (TGFB induced factor homeobox 1)
- WFDC5 (WAP four-disulfide core domain 5)
- RBP5 (retinol binding protein 5)
- BCL2L1 (BCL2 like 1)
- IK (IK cytokine)
- PIK3R5 (phosphoinositide-3-kinase regulatory subunit 5)
- GPS1 (G protein pathway suppressor 1)
- CDK4 (cyclin dependent kinase 4)
- SNTB2 (syntrophin beta 2)
- CDH3 (cadherin 3)
- STK17B (serine/threonine kinase 17b)
- PEX11B (peroxisomal biogenesis factor 11 beta)
- SLC25A27 (solute carrier family 25 member 27)
- FN3K (fructosamine 3 kinase)
- ZCCHC9 (zinc finger CCHC-type containing 9)
- IL7R (interleukin 7 receptor)
- UBAP1 (ubiquitin associated protein 1)
- PSMA4 (proteasome 20S subunit alpha 4)
- MGMT (O-6-methylguanine-DNA methyltransferase)
- ADAMTS18 (ADAM metallopeptidase with thrombospondin type 1 motif 18)
- TIAM1 (TIAM Rac1 associated GEF 1)
- PLD6 (phospholipase D family member 6)
- HOXA4 (homeobox A4)
- ZFP36L2 (ZFP36 like 2 zinc finger CCCH-type)
- CGB1 (chorionic gonadotropin subunit beta 1)
- GATA6 (GATA binding protein 6)
- SCN1A (sodium voltage-gated channel alpha subunit 1)
- IFNK (interferon kappa)
- HBE1 (hemoglobin subunit epsilon 1)
- CACNA1I (calcium voltage-gated channel subunit alpha1 I)
- CGB8 (chorionic gonadotropin subunit beta 8)
- MICU1 (mitochondrial calcium uptake 1)
- DUSP18 (dual specificity phosphatase 18)
- TCF3 (transcription factor 3)
- DHPS (deoxyhypusine synthase)
- PTGIR (prostaglandin I2 receptor)
- CHRFAM7A (CHRNA7 (exons 5-10) and FAM7A (exons A-E) fusion)
- GPR65 (G protein-coupled receptor 65)
- ZNF619 (zinc finger protein 619)
- CGB3 (chorionic gonadotropin subunit beta 3)
- ATP5MF-PTCD1 (ATP5MF-PTCD1 readthrough)
- TMED6 (transmembrane p24 trafficking protein 6)
- VPS28 (VPS28 subunit of ESCRT-I)
- ATP6V1B2 (ATPase H+ transporting V1 subunit B2)
- CACNA2D4 (calcium voltage-gated channel auxiliary subunit alpha2delta 4)
- PTPN11 (protein tyrosine phosphatase non-receptor type 11)
- PTP4A2 (protein tyrosine phosphatase 4A2)
- CGB5 (chorionic gonadotropin subunit beta 5)
- SERPINB8 (serpin family B member 8)
- RRM2 (ribonucleotide reductase regulatory subunit M2)
- MAP4K2 (mitogen-activated protein kinase kinase kinase kinase 2)
- PLEKHG3 (pleckstrin homology and RhoGEF domain containing G3)
- CXCL1 (C-X-C motif chemokine ligand 1)
- WSB2 (WD repeat and SOCS box containing 2)
- LOC442028 (uncharacterized LOC442028)
- OR2G2 (olfactory receptor family 2 subfamily G member 2)
- VN1R1 (vomeronasal 1 receptor 1)
- REPIN1 (replication initiator 1)
- WNT10B (Wnt family member 10B)
- SPARC (secreted protein acidic and cysteine rich)
- CYB561 (cytochrome b561)
- CGB7 (chorionic gonadotropin subunit beta 7)
- TYROBP (transmembrane immune signaling adaptor TYROBP)
- CGB2 (chorionic gonadotropin subunit beta 2)
- PRDX1 (peroxiredoxin 1)
- PCDHGC3 (protocadherin gamma subfamily C, 3)
- HSDL2 (hydroxysteroid dehydrogenase like 2)
- HTRA4 (HtrA serine peptidase 4)
- PLAGL2 (PLAG1 like zinc finger 2)
- TNK2 (tyrosine kinase non receptor 2)
- RPS6KL1 (ribosomal protein S6 kinase like 1)
- ATF4 (activating transcription factor 4)
- ANOS1 (anosmin 1)
- RAB36 (RAB36, member RAS oncogene family)
- WWOX (WW domain containing oxidoreductase)
- MYO1A (myosin IA)
- IMPACT (impact RWD domain protein)
- PSMD11 (proteasome 26S subunit, non-ATPase 11)
